Set: TE125T
Species: Homo sapiens
Database: Harmonizome dataset CCLE Cell Line Gene Mutation Profiles
Description: disease: rhabdomyosarcoma (Cell Line Ontology, CLO_0009289)
Set type: cell line
Association: gene-cell line associations by mutation of gene in cell line
Measurement: gene mutation by hybrid capture sequencing

Genes (81):
ACACB, ADAM28, ADGRG4, ALPK1, ALPK2, ARFGEF1, ASPH, BCL2L2, BCL6, BRDT, BTG1, CACNB2, CDK13, CEP43, CHD1, CHIC2, CLTCL1, COL3A1, COQ8A, CXCL12, CYLD, DLL4, DOCK3, EGF, EP300,
EPHA6, ETV1, EXT1, FANCL, FBLN5, FGFR3, FLI1, GRIA3, GUCY2C, HNF1A, HNF1B, HRAS, ILK, ITGB1, ITPR2, KAT6B, KLK7, LMTK1, MAML3, MAP3K1, MAP3K14, MCM3AP-AS1, MECOM, MYH1, NCAM1,
NEK3, NFKBIA, NGFR, NPRL2, NR1H2, PAX3, PAX5, PER1, PIK3C2A, PML, PMS1, PRKCB, PRKDC, RECQL4, ROBO2, SACS, SCYL3, SEMA3B, SMAD3, SORL1, STK31, STRADA, TCEA1, TCF21, TEC,
TMEM123, TNIK, TP53, TTN, VEGFC, ZNF521
